microRNA set: mesenchymal cell differentiation (GO:0048762)
Species: Homo sapiens
Database: miEAA, GO Annotations indirect mature

microRNAs (230):
hsa-miR-3529-5p, hsa-miR-629-3p, hsa-miR-450a-1-3p, hsa-miR-219a-5p, hsa-miR-330-5p, hsa-miR-16-5p, hsa-miR-4775, hsa-miR-3143, hsa-miR-6737-5p, hsa-miR-363-3p, hsa-miR-27b-3p, hsa-miR-335-5p, hsa-miR-548am-3p, hsa-miR-326, hsa-miR-6826-3p, hsa-let-7b-5p, hsa-miR-23b-3p, hsa-miR-6500-3p, hsa-miR-379-5p, hsa-miR-6760-5p, hsa-miR-508-3p, hsa-miR-576-5p, hsa-miR-92b-3p, hsa-miR-6742-3p, hsa-miR-421,
hsa-miR-6857-5p, hsa-miR-548ah-5p, hsa-miR-1-3p, hsa-miR-4284, hsa-miR-591, hsa-miR-6887-3p, hsa-miR-17-3p, hsa-miR-513c-5p, hsa-miR-204-5p, hsa-miR-5003-3p, hsa-miR-6812-5p, hsa-miR-608, hsa-miR-3191-5p, hsa-miR-370-3p, hsa-miR-490-3p, hsa-miR-3614-5p, hsa-miR-6831-5p, hsa-miR-342-3p, hsa-miR-196b-5p, hsa-miR-6795-3p, hsa-miR-34a-5p, hsa-let-7g-3p, hsa-miR-760, hsa-miR-6847-5p, hsa-miR-202-3p,
hsa-miR-186-5p, hsa-miR-4445-5p, hsa-miR-485-5p, hsa-miR-3681-3p, hsa-miR-6869-5p, hsa-miR-193b-5p, hsa-miR-6756-5p, hsa-miR-15a-5p, hsa-miR-25-3p, hsa-miR-145-5p, hsa-miR-8089, hsa-miR-4768-3p, hsa-let-7e-5p, hsa-miR-5681b, hsa-miR-4286, hsa-miR-98-5p, hsa-miR-27a-3p, hsa-miR-3927-3p, hsa-miR-30a-3p, hsa-miR-1244, hsa-miR-199a-5p, hsa-miR-466, hsa-miR-5011-5p, hsa-miR-93-5p, hsa-miR-3529-3p,
hsa-miR-561-3p, hsa-miR-19b-1-5p, hsa-miR-4651, hsa-miR-4261, hsa-miR-361-3p, hsa-miR-4263, hsa-miR-376c-3p, hsa-miR-3662, hsa-miR-138-1-3p, hsa-miR-8052, hsa-miR-196a-5p, hsa-miR-202-5p, hsa-miR-17-5p, hsa-miR-10a-3p, hsa-miR-154-5p, hsa-miR-222-5p, hsa-miR-16-1-3p, hsa-miR-142-3p, hsa-miR-1277-5p, hsa-miR-135b-5p, hsa-miR-4700-5p, hsa-miR-6766-5p, hsa-miR-6739-5p, hsa-miR-33b-5p, hsa-miR-6830-3p,
hsa-miR-33b-3p, hsa-miR-548ar-3p, hsa-miR-1343-3p, hsa-miR-6888-3p, hsa-miR-3153, hsa-miR-20b-5p, hsa-miR-483-3p, hsa-miR-495-3p, hsa-miR-216a-3p, hsa-miR-342-5p, hsa-miR-548ah-3p, hsa-miR-22-3p, hsa-miR-509-3-5p, hsa-miR-33a-5p, hsa-miR-633, hsa-miR-204-3p, hsa-let-7f-5p, hsa-miR-185-5p, hsa-miR-493-5p, hsa-let-7d-5p, hsa-miR-190a-3p, hsa-miR-20a-5p, hsa-miR-637, hsa-miR-8083, hsa-miR-4500,
hsa-miR-181d-5p, hsa-miR-6890-3p, hsa-let-7g-5p, hsa-miR-4804-3p, hsa-miR-4257, hsa-miR-107, hsa-miR-548o-3p, hsa-miR-4667-5p, hsa-miR-518c-5p, hsa-miR-4720-3p, hsa-miR-1252-3p, hsa-miR-648, hsa-miR-3679-3p, hsa-miR-29b-3p, hsa-miR-2052, hsa-miR-3688-3p, hsa-miR-320a-3p, hsa-miR-526b-3p, hsa-miR-1296-3p, hsa-miR-542-3p, hsa-miR-106b-3p, hsa-miR-30e-3p, hsa-miR-4458, hsa-let-7c-5p, hsa-miR-181a-5p,
hsa-miR-6783-3p, hsa-miR-6852-5p, hsa-miR-4480, hsa-miR-8063, hsa-miR-181b-5p, hsa-miR-125b-5p, hsa-miR-4262, hsa-let-7a-5p, hsa-miR-7159-5p, hsa-miR-4664-5p, hsa-miR-181c-5p, hsa-miR-140-5p, hsa-miR-6764-3p, hsa-miR-4418, hsa-miR-892c-5p, hsa-miR-3924, hsa-miR-4772-3p, hsa-miR-6502-3p, hsa-miR-365b-5p, hsa-miR-6855-5p, hsa-miR-4646-5p, hsa-let-7c-3p, hsa-miR-3170, hsa-miR-4738-3p, hsa-miR-367-3p,
hsa-miR-4668-5p, hsa-miR-4789-3p, hsa-miR-194-5p, hsa-miR-491-5p, hsa-miR-106a-5p, hsa-miR-627-3p, hsa-miR-365a-5p, hsa-miR-3156-5p, hsa-miR-514b-5p, hsa-miR-490-5p, hsa-miR-101-3p, hsa-miR-6733-5p, hsa-miR-24-3p, hsa-miR-26b-5p, hsa-miR-4643, hsa-miR-6747-5p, hsa-miR-26a-5p, hsa-miR-19a-5p, hsa-miR-4782-3p, hsa-miR-3609, hsa-miR-3199, hsa-miR-506-5p, hsa-miR-6878-5p, hsa-miR-32-5p, hsa-miR-6819-5p,
hsa-miR-6824-3p, hsa-let-7a-2-3p, hsa-miR-4450, hsa-let-7i-5p, hsa-miR-137-3p, hsa-miR-4463, hsa-miR-4433a-3p, hsa-miR-509-5p, hsa-miR-106b-5p, hsa-miR-4796-3p, hsa-miR-519d-3p, hsa-miR-7155-5p, hsa-miR-505-3p, hsa-miR-92a-3p, hsa-miR-128-3p, hsa-miR-3978, hsa-miR-335-3p, hsa-miR-19b-2-5p, hsa-miR-939-3p, hsa-miR-1304-3p, hsa-miR-1245b-3p, hsa-miR-6766-3p, hsa-miR-30d-3p, hsa-miR-4727-3p, hsa-miR-1304-5p,
hsa-miR-543, hsa-miR-1283, hsa-miR-1297, hsa-miR-130a-3p, hsa-miR-4799-5p
